# PMC3748736 F1

Organism: Homo sapiens
Source: Enrichr library PFOCR Pathways 2023
Set type: genes read from a pathway figure of a published paper
Resource: https://pfocr.wikipathways.org/

Genes (14):
GLI2, CRB2, CRB1, CRB3, NF2, DCHS2, CCN2, TAFAZZIN, LATS2, DCHS1, MST1, LATS1, FRMD6, AREG

Study: PMC3748736
